Organism: Homo sapiens
Source: Enrichr library PFOCR Pathways 2023
Set type: genes read from a pathway figure of a published paper
Resource: https://pfocr.wikipathways.org/

Genes (21):
ARIH1, CGAS, CREBBP, HERC5, HERC6, IFNAR1, IFNAR2, IFNLR1, IRF3, IRF7, IRF9, ISG15, JAK1, MAVS, STAT1, STAT2, TBK1, TLR4, TRIM25, TYK2, USP18

Gene list: PMC7097117 F1
Study: PMC7097117
